PMC9538974-JCB 202111137 TableS3.xlsx-AD16 EX527 Up Genes GO BP-Unnamed 147
Homo sapiens, Enrichr library Rummagene signatures

Study: PMC9538974
Set type: gene sets mined from supplementary tables of open-access papers
Resource: https://rummagene.com/

Labelled up (13):
- GLRB (glycine receptor beta)
- ITPR1 (inositol 1,4,5-trisphosphate receptor type 1)
- DNAJC3 (DnaJ heat shock protein family (Hsp40) member C3)
- LRRFIP1 (LRR binding FLII interacting protein 1)
- SLC3A2 (solute carrier family 3 member 2)
- SLC16A13 (solute carrier family 16 member 13)
- KCNJ2 (potassium inwardly rectifying channel subfamily J member 2)
- CCNG1 (cyclin G1)
- TRAPPC9 (trafficking protein particle complex subunit 9)
- MECP2 (methyl-CpG binding protein 2)
- DENND4C (DENN domain containing 4C)
- CLDN23 (claudin 23)
- BRI3 (brain protein I3)
